Organism: Mus musculus
Source: miEAA, GO Annotations indirect mature

microRNAs (37):
- mmu-miR-181a-5p
- mmu-miR-124-5p
- mmu-miR-450b-3p
- mmu-miR-344g-3p
- mmu-miR-129-5p
- mmu-miR-130b-3p
- mmu-miR-760-3p
- mmu-miR-202-3p
- mmu-miR-202-5p
- mmu-miR-130a-3p
- mmu-miR-3473c
- mmu-miR-1199-5p
- mmu-miR-3098-5p
- mmu-miR-1962
- mmu-miR-224-5p
- mmu-miR-3470a
- mmu-miR-124-3p
- mmu-miR-721
- mmu-miR-301a-3p
- mmu-miR-186-5p
- mmu-miR-17-5p
- mmu-miR-125b-2-3p
- mmu-miR-712-5p
- mmu-miR-24-3p
- mmu-miR-19b-3p
- mmu-miR-5107-5p
- mmu-miR-149-5p
- mmu-miR-485-5p
- mmu-miR-3100-5p
- mmu-miR-340-5p
- mmu-miR-3061-5p
- mmu-miR-145a-5p
- mmu-miR-335-3p
- mmu-miR-343
- mmu-miR-301b-3p
- mmu-miR-3968
- mmu-miR-879-5p

microRNA set: ureter development (GO:0072189)
